Organism: Mus musculus
Source: miEAA, miRTarBase mature

microRNAs (3):
mmu-miR-26a-5p, mmu-miR-301b-3p, mmu-miR-340-5p

microRNA set: AU040320
